Phenotype: abnormal mammary gland bud elongation
Species: Mus musculus
Database: Mouse Genome Informatics, Mammalian Phenotype annotations of single-gene genotypes
Description: any anomaly in the process in which a mammary bud grows along its axis; in mouse embryos, the distal end of the mammary bud begins to elongate into the underlying dermal mesenchyme to form a mammary cord (sprout) by E15.5
Identifier: MP:0013784
Parent terms: is a abnormal mammary gland embryonic development

Genes whose perturbation gives this phenotype (1):
- Net1 (neuroepithelial cell transforming gene 1): Net1<tm1.2Jafr>/Net1<tm1.2Jafr> PMID:25321414
